GO term: positive regulation of attachment of spindle microtubules to kinetochore
Species: Arabidopsis thaliana
Database: Gene Ontology annotations
Description: Any process that activates or increases the frequency, rate or extent of the attachment of spindle microtubules to the kinetochore.
Identifier: GO:0051987
Synonyms: up regulation of attachment of spindle microtubules to kinetochore; up-regulation of attachment of spindle microtubules to kinetochore; upregulation of attachment of spindle microtubules to kinetochore
Parent terms: is a positive regulation of chromosome segregation; is a regulation of attachment of spindle microtubules to kinetochore
Regulates: positively regulates attachment of spindle microtubules to kinetochore
Aspect: biological process
Evidence codes: IBA biological aspect of ancestor

Genes annotated directly (1):
- AT1G19880 (Regulator of chromosome condensation (RCC1) family protein): involved in, IBA
